Organism: Homo sapiens
Source: miEAA, miRTarBase mature

microRNAs (41):
hsa-miR-1193, hsa-miR-1197, hsa-miR-1206, hsa-miR-1281, hsa-miR-130b-5p, hsa-miR-1343-3p, hsa-miR-150-5p, hsa-miR-186-3p, hsa-miR-1976, hsa-miR-19a-5p, hsa-miR-19b-1-5p, hsa-miR-19b-2-5p, hsa-miR-2052, hsa-miR-2276-3p, hsa-miR-23a-5p, hsa-miR-23b-5p, hsa-miR-3140-3p, hsa-miR-378a-5p, hsa-miR-4485-5p, hsa-miR-4709-3p, hsa-miR-4753-3p, hsa-miR-4768-5p, hsa-miR-627-3p, hsa-miR-640, hsa-miR-660-3p,
hsa-miR-6742-3p, hsa-miR-6778-3p, hsa-miR-6783-3p, hsa-miR-6790-3p, hsa-miR-6791-3p, hsa-miR-6809-3p, hsa-miR-6821-3p, hsa-miR-6829-3p, hsa-miR-6832-3p, hsa-miR-6833-3p, hsa-miR-6843-3p, hsa-miR-6848-3p, hsa-miR-6852-5p, hsa-miR-6885-3p, hsa-miR-8065, hsa-miR-939-3p

microRNA set: ZSCAN2
